Gene set: CSNK2A3 human kinase ARCHS4 coexpression
Species: Homo sapiens
Database: Enrichr library ARCHS4 Kinases Coexp
Set type: genes whose expression correlates most with the named gene across public RNA-seq samples
Resource: http://amp.pharm.mssm.edu/archs4

Genes (299):
AC005014.5 AC005229.5 AC005534.6 AC005795.1 AC007318.5 AC008155.1 AC016292.3 AC017079.3 AC064850.4 AC068137.13 AC090804.1 AC092569.2 AC099535.4 AC104076.2 AC108039.1 AC114755.4 AC114755.7 AC138969.4 AD000091.3 AF131215.1 ANKRD13C-DT ANP32AP1 ANP32BP3 AP1S1 ARF3
ARPIN ARRB1 ATG4A ATP5F1AP7 ATP5F1BP1 ATP5MC2P1 ATP5PDP1 ATP5PDP2 BCLAF1P1 BRD7P2 BRD7P4 BTF3P7 C1QBPP2 CAAP1 CCT4P1 CCT5P1 CDK2AP2P2 CDV3P1 CH17-296N19.1 CHDH CHMP4BP1 COX5BP1 COX6CP10 COX6CP16 CTC-398G3.2
CTD-2017C7.3 CTD-2061E19.1 CTD-2262B20.1 CTD-2313D3.1 CYCSP55 DDX31 DENND2C DYRK3 EEF1A1P10 EEF1A1P12 EEF1A1P24 EEF1A1P27 EEF1B2P2 EEF1GP3 EIF2S2P3 EIF4A1P10 EIF4A1P6 EIF4A2P1 EIF5P1 ENTR1 ETF1P1 EXOSC3P1 FAM241B FAM27D1 FDPSP1
FDPSP2 FDPSP5 FOXI2 FTH1P5 GAPDHP51 GTF2F1 HINT1P2 HNRNPA1P11 HNRNPA1P13 HNRNPA1P25 HNRNPA1P26 HNRNPA1P27 HNRNPA1P28 HNRNPA1P43 HNRNPA1P46 HNRNPA1P5 HNRNPA1P50 HNRNPA1P51 HNRNPA1P52 HNRNPA1P56 HNRNPA1P57 HNRNPA1P63 HNRNPA1P64 HNRNPA1P66 HNRNPA1P67
HNRNPA1P74 HNRNPA3P1 HNRNPA3P12 HNRNPA3P15 HNRNPA3P2 HNRNPA3P8 HNRNPCP8 HNRNPDP1 HNRNPH1P3 HSP90AA5P HSP90AA6P HSP90AB2P HSP90AB3P HSP90AB6P HSPA8P14 HSPA8P18 HSPA8P5 HSPD1P1 HSPD1P2 HSPD1P3 HSPD1P5 HSPE1P11 HSPE1P18 HSPE1P7 HSPE1P9
IPO7P1 IPO7P2 KANSL1 KB-1205A7.1 KIF18A KRT8P44 KRTAP4-16 LRIG2 LTO1 MRPL50P2 MTND2P29 MTND5P10 MTND5P12 MTND5P9 NOM1 NPIPA8 NPM1P12 NPM1P24 NPM1P27 NPM1P31 NPM1P32 NPM1P36 NPM1P37 NPM1P38 NPM1P42
NPM1P43 NPM1P47 NPM1P49 NPM1P50 NPM1P8 NRF1 NUCLEOLINP2 OLA1P1 OR51I1 PA2G4P1 PABPC3 PDCD10 PHB1P20 PHB1P21 PHB1P7 POLR1A POU5F1P5 PRKAR1AP1 PTBP1P PTMAP2 PTMAP4 PTMAP5 PTMAP8 QTRT2 RACGAP1
RANP8 RAP1AP RBBP4P2 RP1-146I3.1 RP1-21O18.3 RP11-109P14.8 RP11-134K13.2 RP11-147K6.2 RP11-164H5.1 RP11-166B2.1 RP11-166J22.1 RP11-172C16.4 RP11-173G21.1 RP11-204K16.1 RP11-215P8.1 RP11-244F12.1 RP11-248E9.7 RP11-28P17.3 RP11-305L7.5 RP11-307I14.2 RP11-313E4.1 RP11-329A14.2 RP11-330M2.4 RP11-334A14.2 RP11-343B5.1
RP11-347C18.1 RP11-350E12.5 RP11-369G6.2 RP11-384B12.2 RP11-388B24.4 RP11-419L20.2 RP11-447H19.3 RP11-480I12.2 RP11-481K9.4 RP11-507K13.4 RP11-512F24.1 RP11-538P18.1 RP11-543B16.2 RP11-543E8.2 RP11-546B8.3 RP11-574E24.3 RP11-603J24.9 RP11-667K14.8 RP11-690G19.4 RP11-700P18.1 RP11-717K11.2 RP11-759L5.2 RP11-778J16.2 RP11-781E19.1 RP11-804H8.5
RP11-807C20.2 RP11-92C4.4 RP3-406A7.1 RP3-426I6.2 RP3-437C15.1 RP3-486I3.4 RP4-580O19.2 RP4-803A2.1 RP5-836E8.1 RP5-837J1.1 RPL10L RPL18P13 RPL23P4 RPL29P24 RPL34P33 RPL35P5 RPL4P3 RPL4P4 RPL7AP38 RPL7P1 RPL7P11 RPL7P5 RPS15AP25 RPS15AP9 RPS17P2
RPS20P35 RPS23P7 RPS4XP17 RPS4XP21 RPS4XP6 RPS7P11 RPS8P3 RPSAP25 RPSAP28 RPSAP31 RPSAP67 SCDP1 SERBP1P1 SERBP1P5 SERBP1P6 SETP22 SETP8 SF3A1 SF3A3P1 SIRT7 SNU13 SPIRE1 SSRP1 ST13P18 ST13P3
ST13P4 ST13P5 ST13P6 STX18 SUGT1P1 TEX2 TMEM232 TNPO1P2 TNPO1P3 TPT1P1 TPT1P14 TSLIG2 TUBB4BP7 TUBD1 UBBP1 VDAC1P10 VDAC1P2 VDAC2P1 VEZF1 VTI1BP1 WASF4P XPOTP1 YBX1P1 ZNF816-ZNF321P
